Organism: Rattus norvegicus
Source: Rat Genome Database disease ontology annotations
Evidence codes: ISO sequence orthology

Genes annotated directly (2):
- Cttn (cortactin): severity, ISO PMID:18991334
- Clptm1l (CLPTM1-like): sexual dimorphism, ISO PMID:31429604

Further genes annotated to more specific terms (2):
- Fgfr3 (fibroblast growth factor receptor 3)
- Hnf1a (HNF1 homeobox A)

Disease: pharynx squamous cell carcinoma
A pharynx cancer that has material basis in squamous cells.
Identifier: DOID:0050921
Synonyms: pharyngeal squamous cell carcinoma
Parent terms: is a pharynx cancer; is a squamous cell carcinoma
Child terms with annotated genes: tonsil squamous cell carcinoma (2)
